GO term: granulocyte differentiation
Species: Gallus gallus
Database: Gene Ontology annotations
Description: The process in which a myeloid precursor cell acquires the specialized features of a granulocyte. Granulocytes are a class of leukocytes characterized by the presence of granules in their cytoplasm. These cells are active in allergic immune reactions such as arthritic inflammation and rashes. This class includes basophils, eosinophils and neutrophils.
Identifier: GO:0030851
Synonyms: granulocyte cell differentiation
Parent terms: is a myeloid leukocyte differentiation
Child terms with annotated genes: eosinophil differentiation (1); neutrophil differentiation (3)
Aspect: biological process
Evidence codes: IEA electronic annotation; IEP expression pattern; TAS traceable author statement

Genes annotated directly (1):
- LECT2 (leukocyte cell derived chemotaxin 2): involved in, IEP PMID:15769541; TAS PMID:15769541

Genes annotated directly: involved in, IEA (4):
BAP1, CEBPA, KDM1A, SRP54

Further genes annotated to more specific terms (3):
LBR, GATA2, JAGN1
